Organism: Danio rerio
Source: Gene Ontology annotations
Aspect: molecular function
Evidence codes: IBA biological aspect of ancestor

Genes annotated directly (2):
- ankrd13c (ankyrin repeat domain 13C): enables, IBA
- get4 (guided entry of tail-anchored proteins factor 4): enables, IBA

Further genes annotated to more specific terms (20):
- anp32e (acidic nuclear phosphoprotein 32 family member E)
- atad1a (ATPase family AAA domain containing 1a)
- atad1b (ATPase family AAA domain containing 1b)
- atp13a1 (ATPase 13A1)
- chaf1a (chromatin assembly factor 1, subunit A (p150))
- cox18 (cytochrome c oxidase assembly factor COX18)
- cryaa (crystallin, alpha A)
- cryabb (crystallin, alpha B, b)
- emc10 (ER membrane protein complex subunit 10)
- emc2 (ER membrane protein complex subunit 2)
- emc3 (ER membrane protein complex subunit 3)
- emc4 (ER membrane protein complex subunit 4)
- emc6 (ER membrane protein complex subunit 6)
- emc7b (ER membrane protein complex subunit 7b)
- mmgt1 (membrane magnesium transporter 1)
- oxa1l (OXA1L mitochondrial inner membrane protein)
- prdm12b (PR domain containing 12b)
- spty2d1 (SPT2 chromatin protein domain containing 1)
- vps72a (vacuolar protein sorting 72 homolog a)
- vps72b (vacuolar protein sorting 72 homolog b)

GO term: protein carrier activity
Directly binding to a protein and delivering it either to an acceptor molecule or to a specific location.
Identifier: GO:0140597
Synonyms: protein carrier chaperone
Parent terms: is a molecular carrier activity
Child terms with annotated genes: membrane insertase activity (9); unfolded protein holdase activity (2); membrane protein dislocase activity (3); histone chaperone activity (6)
